ATF2 (human)
Homo sapiens, Enrichr library TRANSFAC and JASPAR PWMs

Set type: genes with a predicted binding motif of a transcription factor near the promoter
Resource: http://jaspar.genereg.net/html/DOWNLOAD/

Genes (1517):
KRT13, GMPPA, BPIFA2, KLHL13, MIOX, NDUFA2, CEP295, NRXN2, RASL11B, ST8SIA4, IL16, NPIPB3, NAGLU, VTN, RPAIN, SPA17, TGFB2, NCK2, ATG16L2, ACVR1C, ST14, PICALM, TRIM43B, STC2, ERP44,
MED30, GLG1, DHRS7B, DLG2, CHCHD3, PJVK, GPN3, ANKRD27, RBM47, LOC100329135, RPS6KA5, UPP1, OLIG1, CSDC2, VEPH1, CD40LG, PLAGL2, RAD54L2, CYB561A3, SYN2, GNB1L, ADH4, ZFPM2, PRPS1, VNN1,
CD68, CD36, APIP, PDIA5, CFAP144, FBXL14, ARHGAP44, CCNK, AFF2, ATG9A, FLG, GLS2, TTPA, PUM2, RNASE4, TACR1, PTOV1, GANC, HOXA5, ZNF516, SOX30, DNAJC19, CDA, NEB, UTP14A,
EVA1A, CD207, SMARCAL1, NCF4, RCVRN, BRK1, PCK1, AGTPBP1, JMY, NUP133, CRISP1, RAB11FIP1, MSTN, VASN, MROH7, OXR1, HMGA2, DAZL, BCL6, NT5C3A, PAAF1, NAP1L3, CD109, CBLN4, WFDC3,
CACNG5, USP6NL, NUP93, LUZP2, MUC7, LRIG3, SLC44A4, KLK1, WDR36, NSMF, TMEM218, NFE2, ERF, IL36B, CCR2, NGLY1, EMD, FAM47B, FUT5, MAPK9, GADL1, SCFD1, JAK1, PMFBP1, TCF24,
PDE1C, WT1, NELFE, SLC25A31, USP8, MYADML2, HOXC4, ZMYM2, HDGFL2, DAG1, NCF2, ADAM2, NIPA2, BTBD19, MRPS11, CCDC185, TNFSF13B, CNNM2, CNPY3, IDNK, AP4M1, SLC13A4, GLUL, WDR1, ECE1,
SRSF11, PLOD2, FHIT, ANG, CLK3, THAP1, ATP10B, TMUB2, CCDC50, PARP12, DLL3, DOT1L, ANXA11, TYR, C1QL3, SCAND3, MARCHF2, KCNV2, GAK, ADA2, MOCS1, MMAA, CRMP1, STRN3, NOX1,
COPS6, CCNB1IP1, RER1, SP3, KYAT3, PSTPIP2, ALDH1A1, CELA3B, SHCBP1, PER2, HOXD13, NMB, LIMS2, C9orf85, PRRX1, TRAPPC3, RNF168, EIF5B, MYL10, AGXT, TMEM183BP, CCND3, SPPL2B, RNF144B, RTL3,
COMMD10, NR3C1, XAB2, TRAPPC10, GALNT11, CERKL, MRPL37, PJA1, IFNA4, MARCHF10, LHCGR, GOLGA3, PARVB, RUSF1, ACYP2, GARIN5B, MRTO4, HAVCR2, TMEM164, RDX, TGIF2LX, DBN1, NUDT2, HSD3B2, CHRM5,
KLRD1, TUBD1, RAPGEF6, EIF4EBP3, CD300LG, LIMCH1, ACOT11, WDHD1, SELENOP, EDA2R, MAP2K7, SNX7, FBXW12, SLC17A3, RAB40C, NFAT5, GLCCI1, MALT1, CA10, ASXL3, GATA2, ARL6IP1, BTF3, TRAK1, NOB1,
LYSMD4, MAP3K4, NTN3, GRM7, PSMF1, ATP6V1C1, TSPAN12, NQO2, APOBEC3H, CYB5R4, PAMR1, HDAC9, GSR, UBXN11, TYROBP, ANGPT2, AQP8, MND1, BUB3, RBM15, OVOL2, CPXM2, XPOT, ROBO3, RELL2,
FMNL2, CNR1, SLC61A1, FABP1, RNFT1, POP1, HCRTR2, DENND2C, CALHM3, PRR20C, TMEM109, IKZF2, PLPP3, PRF1, LENG1, MEOX2, NREP, IQCJ, PCDHGA11, PROZ, SLA, LRFN4, AHI1, PLA2G2A, TMEM40,
DCTN5, LUM, INTS9, RFPL1, MTHFS, TGIF2LY, ASCL4, ZNF16, KLHL31, NCAPG, SCP2, JHY, MINPP1, COPS3, DIAPH3, ZNF532, RHOU, RNF125, ARSA, GABRA5, FILIP1L, DEPDC5, ZNF141, NEK11, EZH2,
CYP11A1, BARX1, RNPS1, COX11, UBE4B, NNAT, BID, VPS11, PRR27, HAO2, KIAA1191, PTPN22, CABLES1, OPRM1, GNG5, DEFB119, PIK3CA, ACSM2B, CHRAC1, ZNF205, DCTD, MTX3, NR2F6, SDCCAG8, ZNF28,
PMVK, ZIM2, ZRSR2, NAPSA, SEPHS2, CEP44, DDX60L, MGAT3, HEBP1, PDHX, DNAJB3P, TMEM236, COG8, CDC5L, CXCR4, ZNF197, SYTL5, THAP4, DNER, CAV3, NT5E, BCL11B, ZNF331, SLC16A1, KRTAP5-9,
AP4S1, ART1, SNRNP35, WDR37, RFX1, SCAND1, CYB561D2, TRPM3, AZI2, DCAF8L2, PYHIN1, SLC25A14, NR2C1, GALP, GRM8, C2CD4B, LMAN2, GGT1, ARHGAP40, IFT27, AADACL3, TKFC, TIFA, MEGF11, GPR37L1,
VPS29, ZNF740, FUS, KISS1, FAM76B, FBXO15, PIGY, HEATR5A, ACADL, ZNF821, PRICKLE3, TMEM120B, RNASEH2C, BLTP2, PABIR3, C18ORF21, RGS9BP, CES5A, PCDHGA12, ITPR2, FANCI, DACH1, MTERF3, BRD3, TM7SF2,
TTYH1, RNF166, SLC12A4, TIMP4, HNRNPH2, LPA, SEMA3E, PM20D2, LOC100132247, MCHR2, RABGAP1L, GTF2A1, PRMT6, SLPI, PRR5L, ZC3H6, OR2L2, HPCAL1, PLEKHN1, SLC25A35, VDR, FNTB, TIGD7, CCER1, KNG1,
RFXANK, CACNA1C, EGF, TMC2, FAM163B, YIPF5, SH3BP2, SPAST, ARRDC1, DCLK2, SHISA3, UPK3A, TMEM127, MAN1C1, WNT16, ARHGEF7, ZNF26, ARL10, PTP4A2, FRAS1, VIPAS39, NDUFB5, KCNK10, MITF, NDUFB8,
CTTN, FHL1, GJA3, WDR49, TMED7, PKP1, LGALS12, ATF2, SMAD9, PUS7L, RAG2, GNAT2, IL18RAP, SIRT3, TMSB4XP8, GALK2, TCF4, BTNL8, MAL2, ITCH, JADE2, CRIP1, E2F5, INTS12, ADD2,
PILRA, PPARD, ZNF563, MLC1, VGLL4, NDUFB2, KDM6A, CSF3R, TSGA10, LCMT2, ECHDC1, ITPK1, MEIS2, BCR, SLFN13, ADAT2, CHRDL1, PSMG3, FHAD1, OXSR1, CPEB3, HMCN1, TMEM18, CERT1, ARPC2,
METTL21A, DNAAF6, PLSCR2, MAB21L3, TPD52L1, DAZ1, SLC33A1, FAT2, OSBP, RAP1GAP2, TMEM132A, BACH1, SLC44A5, TACC2, GRIK2, NRG1, PQBP1, POTEB, POC1B-GALNT4, PARVG, ANAPC15, NSDHL, RGS1, HSDL2, PLIN2,
MYH1, GOLT1B, BLNK, MEST, NBPF11, GPR34, NLRC4, PEX14, RTN4IP1, COP1, DGLUCY, KDF1, GUCA2B, TINAG, CTXN2, AFF3, SLC25A4, ZMYND19, AKR7A2, FYTTD1, MIS12, NELFB, COL6A2, CTXN3, PGBD5,
HIC1, H2AC11, VPS51, DELEC1, FSTL4, ZDBF2, TMED2, RHBDF2, ARHGAP25, SP110, ATP6V1A, C17orf100, METTL14, RTL10, NUP58, ARSI, TTC9C, METTL25, FGD4, PRKCD, SRSF3, SLC35F1, PAX5, TSPOAP1, LAPTM4A,
USP51, PRDM8, GAPVD1, LMO4, RORA, AWAT2, BAP1, CPS1, RBM19, PGM3, SH3D19, LSM5, IL11RA, VAMP1, ADGRD1, PRR20D, SNRNP27, GIN1, WNT6, NDFIP2, TLK2, THBD, ZNF813, PRCP, TCHP,
UGCG, RGS3, RLIM, NSD2, TPD52, TOR3A, ATP4A, FAM43A, DCAF6, TSSK4, NPTX2, CHID1, CRYGS, CDC25B, HDAC4, TSPO, ACKR3, OGG1, SPDYE1, EXD2, ENPP3, POTEE, SLC25A25, TMEM81, DFFA,
RALYL, TMEM59L, FBXW5, POLG, DNMBP, UTP23, RPS15, LRCH3, KATNAL2, RABIF, MAGEB1, SPMIP5, FCHSD1, POC1B, DHX30, EPPIN, KCTD13, TGFB1, TNMD, KIN, RBMS3, PRUNE1, PTH, TANK, MYOF,
COPS9, FGF2, HNRNPL, FAM111A, NR0B1, ZNF468, CD9, C1QTNF7, PLAU, DNAH12, OTX2, NFASC, NAALAD2, DAW1, SLAMF7, PLEKHG7, ANKRD55, FOS, RRBP1, ALG2, RPP40, CFC1, CALHM4, C22orf42, WBP2,
GART, LDHAL6B, IRX3, UTS2B, ZNF660, FAM221A, IFT81, MBNL3, TMED4, PDE4DIP, LPAR6, SLC22A8, NRBP1, NAB2, SULT1A4, MYOM1, UGT8, TUBA3C, NLGN1, POTEM, DIS3, FUT3, ATRX, ASAH1, FMO2,
EPHA5, TUBGCP5, NCOR2, FAM180A, FBXL13, MCOLN3, NFIC, MROH8, CCDC7, TRAPPC1, GAS1, RBM3, ADAM18, SMYD2, PRDM1, PPARG, STAT1, TXNRD3, DCP2, PRODH, FAM133A, TCF7L2, GAS2L1, SARAF, TBL1X,
NOD1, PLCE1, STATH, MIPOL1, SPINK6, MACROD2, CWC22, BPGM, PHOSPHO1, FAAH, KRTCAP3, RBM33, CLPTM1, TXNDC8, KCNC3, UBE2R2, MFNG, GPR84, GRN, KHDRBS3, PNPLA6, TIRAP, GOLGA5, GAB3, CR1,
LRRC32, ENTPD7, UBE2F, SCN1A, GRPEL2, FOXA1, COG2, PITX3, USF2, IFT20, CDK11B, CSMD1, LNPEP, GAD1, KSR1, ADPGK, TTLL7, HLX, PDGFD, UNC5B, UROS, TXNDC2, VENTX, LOC100506581, SDC1,
MAST4, SAAL1, HEATR5B, GUCA1A, SPECC1, NQO1, RIMS3, CABCOCO1, NRP1, ZNF133, FOXB1, SRSF6, DAZ4, FOXP1, EARS2, SOX9, CTH, PPCDC, TXNDC11, FNTA, MTRNR2L6, NEO1, KIRREL3, C19orf47, FAM194C,
IGF1, LETM2, BTBD9, TENT5D, BCL2, ZFC3H1, RABAC1, LETMD1, CFAP90, FARP1, SEMA3C, HTRA4, TSPAN7, IFT70A, RALBP1, PSMA4, PPP2R5A, TTC1, HCN2, LGALS9C, RAD51B, MRPS15, BANP, SCOC, NBR1,
H2AC1, SLC24A5, PHACTR4, RAD54L, HCP5, HELZ, KIAA1217, EFNA4, EIF2AK4, GTPBP3, UBE2A, IFITM5, DIP2C, MPI, DAPK2, BTN3A1, KLHL21, FBXW9, UBE2G2, PITX1, ACE, RGPD1, ZNF182, REL, CALM2,
RASGRP3, DYM, CRACD, RABEP1, RALGPS1, NKTR, MYH7B, BIN3, DNASE1L2, LPP, TNRC6C, IL21R, SDF4, CENPW, FYN, OTOA, C1GALT1C1, NKX6-2, PTH1R, ANK3, TAF8, TNP2, CACHD1, CXorf38, ANKRD50,
STK24, RINL, LSM10, PPFIBP1, FCRL4, FRYL, MYDGF, ATL3, PDILT, RCAN1, IL7, PRKG1, C4A, VPS16, DAP3, USP15, UPF2, ABL2, SPN, SLC13A2, MEGF9, RCAN2, ORAI3, MSRB3, PIH1D2,
ADPRH, MTHFR, CCNI, C1QTNF3, DNPEP, ERCC6L2, SERPINB7, CLPSL2, IQUB, PSMB3, RSAD2, XCR1, TMEM231, LY75, NSL1, WIPF2, CCT3, GAREM2, RHCG, TCIM, TRMT11, ATP2B1, TIMM8B, SLCO2B1, DBI,
RBM28, ACOX2, RAD50, SIGLEC9, JARID2, OPRD1, AURKAIP1, MCM8, DLL1, DNAAF11, EED, RB1CC1, FBXL22, NUF2, CHRNA9, IBA57, TRPC5, MAPK14, MAGED4B, NOAZFP, GSX1, CCDC102B, KCND2, LAMP5, MEIOC,
BNIP1, FMO5, ZBED5, ACAT2, CSE1L, ZP4, KRABD5, GDPD5, ITGAV, SLC35A4, PIAS1, BANF1, RHOT1, MDFIC, LRATD1, ORAI1, FPR1, TMEM108, GML, UCK2, AIF1L, AMT, ZNF449, ZNF558, ASIC2,
NRG3, FERRY3, TCF25, KLK12, HGC6.3, FMC1, VBP1, JAK2, KIF20A, IL25, NRAP, SFTPD, ASB1, DEFB1, SLC27A3, ATP5MJ, UBE2D4, TTC17, ZW10, ITGB1BP2, NCALD, PACRG, STPG4, PRKACB, PCCA,
SHFL, CDYL2, GPR183, FLT4, SMC6, PCGF6, CDC23, DGAT2, ZNF470, PCDH8, RAC1, CAPN15, ADGRB2, PBX4, MAGEF1, ASRGL1, WWTR1, GFOD2, FADD, PKNOX2, ACTMAP, ZNF530, MFF, EMC8, TCP10L3,
GAP43, SYTL4, AGTR1, GLYAT, CT55, TNPO3, DRP2, PLEKHG4B, GMFG, DPH5, ENTR1, NONO, FKTN, TLNRD1, CLDN5, FERMT2, NARS2, ISG20L2, POMZP3, CIPC, ERP29, AKAP12, RIN2, LGALS9B, AP1AR,
POTEH, COPZ2, TMEM217, UBTD1, ZNF248, PLAAT5, ARPC3, TRPV2, ZNF689, LNX1, P4HA3, MID1, RELT, TOM1L2, ATPSCKMT, SCN8A, MED12L, LOXHD1, SLC20A2, NDUFA10, REG3A, RPUSD4, ELP5, FAM3C, SLC9C1,
DCHS1, TMEM183A, VPS13A, CENPI, ACTRT3, RASA1, PJA2, SPATA31D4, ITGB3, FZR1, MAP7, NCAM1, PPP4R3B, RNF212, MYCL, LIMK2, ESR1, COA4, CMA1, CCR3, GRK6, PDX1, LHX4, SLC35B3, MXD3,
TMEM134, NCAM2, PLCB4, CRELD1, RNH1, PLXNB1, NCOA7, OR2C3, TBL3, HSD17B12, LY9, ANKRD16, PSMA5, TUBA1A, KCNE4, IL13RA2, NFATC4, PCDHAC1, TMEM175, FAM24B, ZNF410, ZBTB7C, ZBTB14, PAM, C2orf66,
PEG3, CASC3, TJP2, TASP1, KLHL28, ZNF214, NOP58, POLR3D, PITPNC1, TMEM243, L3MBTL4, SERPINE2, C4orf33, ZBTB26, KDM4C, APLF, ABHD12B, DPY19L1, NOL7, CDC45, CCDC170, PIGU, CBX4, ITPKB, TES,
INSYN2B, CCL23, ZMYND11, CFAP47, SLC13A3, MATN3, SERINC2, ADAMTS5, RERE, AKAP1, JPT1, GZMB, TIMM13, PHOX2B, TRIM15, GOPC, RHBDL1, VILL, MYL12B, LAT2, DHX37, ZNF683, ZNF274, CDC42EP5, BMP2K,
NUP188, AIG1, ALX3, PPP4R3A, FGF5, KLHL32, MFAP3L, RDH14, CWC25, GAPT, AGBL2, DUOXA2, TCEAL6, MCTP2, ARHGAP29, HOXC13, SNX5, EYS, SMAP2, DLG3, ABI1, DDX5, USP28, MAP2K1, FXYD2,
HERC4, EIF5A, C5orf15, CYYR1, SEC24C, CLDN11, CDK13, KICS2, EIF3E, GDF2, CNTRL, PIP4K2A, RHEB, ZNF397, TNFRSF14, EHD2, PIK3R5, SNX17, DNAJC5G, GBA1, MGAT4C, SARM1, TMEM72, AASDH, TTC8,
PTS, SON, FCF1, NAP1L2, EHBP1L1, KRTAP22-2, AP1B1, ISYNA1, GRAMD2B, CUL2, FYB2, RPGR, EBF4, CD63, DHFR2, PPP2R3A, IBTK, CBX6, BAG5, SPTBN1, ARPC1A, EVI2B, RECQL, ZFP2, DUSP15,
CYP4V2, SNAPC5, CDKN2AIP, NIP7, ASB7, RPA3, PWWP3B, SLC24A4, CD46, NTMT1, APTX, NDUFAB1, GBE1, QNG1, SETD6, NXT1, DCDC2, ABCB8, MINDY1, CLRN2, TCF21, ANK2, ABCA8, MT1B, IFNA17,
COL8A1, COQ9, RPGRIP1L, CD200R1L, BRDT, URGCP-MRPS24, DOK3, ARHGAP19, AHRR, RO60, TOP1MT, SMOX, VN1R2, SLC31A1, HOPX, PCDH10, ETV1, HBQ1, DDAH2, MAPK10, HS3ST5, ATP1A1, MSANTD1, CST2, ERN1,
CENPE, ASNS, ENO3, TXN2, CHGA, PRR20E, TMEM132B, LMO7, CYP7A1, ERGIC2, COMMD6, SKP2, RGMA, SLC11A2, HEPACAM, MTHFSD, SEMA6D, ALKBH1, CMC1, OLR1, ATG12, GDE1, MACROH2A1, MARS2, C22orf39,
AGO3, DNM1, RNF32, ACTR3C, BNIPL, MYO10, SYAP1, TRIQK, ESRP1, SLC2A13, SPAG9, NUDT18, CSTA, HOXD4, EDRF1, KRTAP21-3, SEM1, DNAL1, METAP2, SOWAHA, MATCAP2, CCDC9B, LTN1, KMT2E, GJB6,
PPP1R1C, ZNF275, RCC1, MYO19, LRP8, EYA4, PAQR8, N4BP2L2, H2BC18, SLC7A14, MUSK, XKR9, AFAP1L2, ATP13A2, CREBL2, NADK2, NLRP12, MRPS27, USH1C, KCNJ13, ACAD10, MB, CELA2A, CCDC77, HAGH,
TRIM13, HPGDS, LRTM2, KIAA0930, PRKG2, PCDH19, ZDHHC16, NR1D2, TARDBP, ERLEC1, TET2, CBLL2, SIAH1, LRRC74A, CTPS2, ITGAE, TAF5L, ATP1B3, TCEAL1, ATP6V1G3, LIN7A, C4orf46, TLR3, DCAF17, SH2D1A,
UBL3, KSR2, PRSS23, H4C16, MEFV, TDRD3, GTF2F2, SULT1E1, GPR153, SGO2, CTSV, SCLT1, WDR86, HNRNPUL2, COX14, CTSC, SETD3, NDUFV1, GTF3C6, KIF23, POMT2, NFKB2, RPS24, P2RY14, KRTAP6-3,
DAZ3, TRIM71, NCOA1, CST9L, MT2A, RASGRP4, ZNF385D, CLU, ONECUT2, PTGER3, TTLL3, LRG1, THRA, PRMT2, CCL19, VSTM2A, GRB10, LILRB1, DAZ2, FCAR, BTBD10, FPGS, ZNF160, TMEM219, C12orf57,
SORBS3, NPNT, SPAG8, LIG3, PGLYRP3, KCTD2, DCAF16, C10orf90, TOP3B, ZFR, PRR20B, RARS1, CNKSR2, MEF2C, SLC12A1, AAK1, SIM1, FLG2, TBC1D14, TRHDE, GPR137, PGD, CYBC1, ACADM, P3H2,
CDKN2D, LELP1, FRMD7, TRIM62, EPPIN-WFDC6, EIF2S1, NLRP1, FAM110D, LMNB1, UBXN4, CACNB4, HMG20B, AMPD3, CLTB, CCDC89, NCOA3, TNIK
